Set: Spinocerebellar Ataxia Type 1
Species: Homo sapiens
Database: Enrichr library DisGeNET
Set type: genes associated with a disease
Resource: https://www.disgenet.org

Genes (78):
- STUB1 (STIP1 homology and U-box containing protein 1)
- EIF4E (eukaryotic translation initiation factor 4E)
- MME (membrane metalloendopeptidase)
- GAPDH (glyceraldehyde-3-phosphate dehydrogenase)
- HLA-A (major histocompatibility complex, class I, A)
- CIC (capicua transcriptional repressor)
- CWF19L1 (CWF19 like cell cycle control factor 1)
- OPN1LW (opsin 1, long wave sensitive)
- MIR144 (microRNA 144)
- FMR1 (fragile X messenger ribonucleoprotein 1)
- GFI1 (growth factor independent 1 transcriptional repressor)
- FOXC1 (forkhead box C1)
- SNRNP70 (small nuclear ribonucleoprotein U1 subunit 70)
- PML (PML nuclear body scaffold)
- GRID2 (glutamate ionotropic receptor delta type subunit 2)
- SCYL1 (SCY1 like pseudokinase 1)
- RPS6KA5 (ribosomal protein S6 kinase A5)
- ELOVL5 (ELOVL fatty acid elongase 5)
- VEGFA (vascular endothelial growth factor A)
- COIL (coilin)
- PAG1 (phosphoprotein membrane anchor with glycosphingolipid microdomains 1)
- CREBBP (CREB binding lysine acetyltransferase)
- HLA-DPB1 (major histocompatibility complex, class II, DP beta 1)
- HDAC3 (histone deacetylase 3)
- CCDC88C (coiled-coil and HOOK domain protein 88C)
- VWA3B (von Willebrand factor A domain containing 3B)
- TGM6 (transglutaminase 6)
- PUM1 (pumilio RNA binding family member 1)
- RUBCN (rubicon autophagy regulator)
- KHDRBS1 (KH RNA binding domain containing, signal transduction associated 1)
- SYT14 (synaptotagmin 14)
- TTBK2 (tau tubulin kinase 2)
- CAT (catalase)
- FXN (frataxin)
- SPTBN2 (spectrin beta, non-erythrocytic 2)
- ANP32A (acidic nuclear phosphoprotein 32 family member A)
- UBE3A (ubiquitin protein ligase E3A)
- GRM1 (glutamate metabotropic receptor 1)
- PPP2R2B (protein phosphatase 2 regulatory subunit Bbeta)
- PTPA (protein phosphatase 2 phosphatase activator)
- RPA1 (replication protein A1)
- SNX14 (sorting nexin 14)
- TDP2 (tyrosyl-DNA phosphodiesterase 2)
- LY6E (lymphocyte antigen 6 family member E)
- HTT (huntingtin)
- ETV6 (ETS variant transcription factor 6)
- CACNA1A (calcium voltage-gated channel subunit alpha1 A)
- RIMS2 (regulating synaptic membrane exocytosis 2)
- PCBP4 (poly(rC) binding protein 4)
- SQSTM1 (sequestosome 1)
- UBA5 (ubiquitin like modifier activating enzyme 5)
- PQBP1 (polyglutamine binding protein 1)
- ATXN3 (ataxin 3)
- KAT5 (lysine acetyltransferase 5)
- NUP62 (nucleoporin 62)
- EDN1 (endothelin 1)
- DNMT1 (DNA methyltransferase 1)
- ATXN2 (ataxin 2)
- HMGB1 (high mobility group box 1)
- ATN1 (atrophin 1)
- ANO10 (anoctamin 10)
- ATXN7 (ataxin 7)
- GTF2H1 (general transcription factor IIH subunit 1)
- IVL (involucrin)
- RBM17 (RNA binding motif protein 17)
- DCTN4 (dynactin subunit 4)
- CACNA1G (calcium voltage-gated channel subunit alpha1 G)
- AFG3L2 (AFG3 like matrix AAA peptidase subunit 2)
- ATXN1 (ataxin 1)
- PRKCG (protein kinase C gamma)
- PDYN (prodynorphin)
- AR (androgen receptor)
- AFF2 (ALF transcription elongation factor 2)
- WWOX (WW domain containing oxidoreductase)
- NOP56 (NOP56 ribonucleoprotein)
- TRPC3 (transient receptor potential cation channel subfamily C member 3)
- DRC5 (dynein regulatory complex subunit 5)
- ATXN1L (ataxin 1 like)
